Organism: Homo sapiens
Source: Harmonizome dataset HMDB Metabolites of Enzymes
Set type: metabolite
Association: protein-metabolite associations by manual literature curation
Measurement: association by literature curation

Genes (34):
- APOA1 (apolipoprotein A1)
- APOA4 (apolipoprotein A4)
- APOA5 (apolipoprotein A5)
- APOB (apolipoprotein B)
- APOC3 (apolipoprotein C3)
- APOE (apolipoprotein E)
- CD36 (CD36 molecule (CD36 blood group))
- CEL (carboxyl ester lipase)
- CES1 (carboxylesterase 1)
- CETP (cholesteryl ester transfer protein)
- CPT1A (carnitine palmitoyltransferase 1A)
- CPT1B (carnitine palmitoyltransferase 1B)
- CPT2 (carnitine palmitoyltransferase 2)
- DGAT1 (diacylglycerol O-acyltransferase 1)
- DGAT2 (diacylglycerol O-acyltransferase 2)
- LIPA (lipase A, lysosomal acid type)
- LIPC (lipase C, hepatic type)
- LIPE (lipase E, hormone sensitive type)
- LIPF (lipase F, gastric type)
- LIPG (lipase G, endothelial type)
- LPL (lipoprotein lipase)
- MGLL (monoglyceride lipase)
- MOGAT1 (monoacylglycerol O-acyltransferase 1)
- MOGAT2 (monoacylglycerol O-acyltransferase 2)
- MOGAT3 (monoacylglycerol O-acyltransferase 3)
- MTTP (microsomal triglyceride transfer protein)
- P4HB (prolyl 4-hydroxylase subunit beta)
- PLB1 (phospholipase B1)
- PNLIP (pancreatic lipase)
- PNLIPRP1 (pancreatic lipase related protein 1)
- PNLIPRP2 (pancreatic lipase related protein 2 (gene/pseudogene))
- PNPLA3 (patatin like domain 3, 1-acylglycerol-3-phosphate O-acyltransferase)
- PNPLA4 (patatin like domain 4, phospholipase and triacylglycerol lipase)
- SLC27A1 (solute carrier family 27 member 1)

Gene set: TG(18:2(9Z,12Z)/18:3(9Z,12Z,15Z)/20:4(8Z,11Z,14Z,17Z))
Link: http://www.hmdb.ca/metabolites/HMDB52751
